GO term: cell-matrix adhesion
Species: Danio rerio
Database: Gene Ontology annotations
Description: The binding of a cell to the extracellular matrix via adhesion molecules.
Identifier: GO:0007160
Parent terms: is a cell-substrate adhesion
Aspect: biological process
Evidence codes: IBA biological aspect of ancestor; IEA electronic annotation; IGI genetic interaction; IMP mutant phenotype

Genes annotated directly (5):
- arhgef28a (Rho guanine nucleotide exchange factor 28a): acts upstream of or within, IMP PMID:27824130
- blzf1 (basic leucine zipper nuclear factor 1): acts upstream of or within, IMP PMID:27824130
- itga7 (integrin subunit alpha 7): acts upstream of or within, IMP PMID:18436206
- myo18aa (myosin XVIIIAa): acts upstream of or within, IGI with myo18ab PMID:27824130
- nid2a (nidogen 2a (osteonidogen)): involved in, IEA; IBA

Genes annotated directly: involved in, IBA (28):
- itgb6 (integrin subunit beta 6)
- itga1 (integrin subunit alpha 1)
- hpse (heparanase)
- fermt2 (FERM domain containing kindlin 2)
- si:ch211-286o17.1 (si:ch211-286o17.1)
- fermt3a (FERM domain containing kindlin 3a)
- itga3a (integrin subunit alpha 3a)
- strc1 (stereocilin 1)
- itga6l (integrin, alpha 6, like)
- itga9 (integrin subunit alpha 9)
- fn1a (fibronectin 1a)
- vtnb (vitronectin b)
- fras1 (Fraser extracellular matrix complex subunit 1)
- itga2.3 (integrin, alpha 2 (CD49B, alpha 2 subunit of VLA-2 receptor), tandem duplicate 3)
- itga11a (integrin subunit alpha 11a)
- itga11b (integrin subunit alpha 11b)
- itgb1a (integrin subunit beta 1a)
- itga10 (integrin subunit alpha 10)
- itgb5 (integrin subunit beta 5)
- fermt1 (FERM domain containing kindlin 1)
- otoa (otoancorin)
- cd34 (CD34 molecule)
- tnn (tenascin N)
- itga8 (integrin subunit alpha 8)
- itgb2 (integrin subunit beta 2)
- itga2.2 (integrin subunit alpha 2, tandem duplicate 2)
- itgae.2 (integrin subunit alpha E, tandem duplicate 2)
- fermt3b (FERM domain containing kindlin 3b)

Genes annotated directly: involved in, IEA (20):
- epd (ependymin)
- epdl1 (ependymin-like 1)
- epdl2 (ependymin-like 2)
- lims1 (LIM zinc finger domain containing 1)
- lims2 (LIM zinc finger domain containing 2)
- nid1a (nidogen 1a)
- nid2b (nidogen 2b (osteonidogen))
- si:ch211-182p11.1 (si:ch211-182p11.1)
- si:ch211-39f2.3 (si:ch211-39f2.3)
- si:ch73-105b23.6 (si:ch73-105b23.6)
- si:ch73-181m17.1 (si:ch73-181m17.1)
- si:ch73-329n5.2 (si:ch73-329n5.2)
- si:ch73-329n5.6 (si:ch73-329n5.6)
- si:dkey-201i2.2 (si:dkey-201i2.2)
- si:dkey-239b22.1 (si:dkey-239b22.1)
- si:dkey-32n7.7 (si:dkey-32n7.7)
- si:dkey-9l20.3 (si:dkey-9l20.3)
- sned1 (sushi, nidogen and EGF-like domains 1)
- tecta (tectorin alpha)
- zgc:112964 (zgc:112964)
